insemination
Rattus norvegicus, Gene Ontology annotations

The introduction of semen or sperm into the genital tract of a female.

Identifier: GO:0007320
Parent terms: is a multi-organism reproductive process; is a multi-multicellular organism process; is a multicellular organismal reproductive process; part of copulation
Child terms with annotated genes: mating plug formation (2); sperm ejaculation (7); seminal clot liquefaction (2)
Aspect: biological process
Evidence codes: ISO sequence orthology

Genes annotated directly (2):
- Ddo (D-aspartate oxidase): acts upstream of or within, ISO
- P2rx1 (purinergic receptor P2X 1): acts upstream of or within, ISO

Further genes annotated to more specific terms (11):
Acvr2a Avpr1a Dnm3 Klk14 Oprm1 Oxt Oxtr Serpina5 Serpine2 Tacr1 Tgm4
